protein ubiquitination
Schizosaccharomyces pombe, Gene Ontology annotations

The process in which one or more ubiquitin groups are added to a protein.

Identifier: GO:0016567
Synonyms: protein ubiquitinylation; protein ubiquitylation
Parent terms: is a protein modification by small protein conjugation
Child terms with annotated genes: protein polyubiquitination (26); protein monoubiquitination (2); protein autoubiquitination (1)
Aspect: biological process
Evidence codes: IBA biological aspect of ancestor; IEA electronic annotation

Genes annotated directly: involved in, IEA (48):
- brl1 (histone H2B-K119 ubiquitin ligase complex (HULC) subunit, ubiquitin-protein ligase E3 Brl1)
- brl2 (histone H2B-K119 ubiquitin ligase complex (HULC) subunit, ubiquitin-protein ligase E3 Brl2)
- btb1 (BTB/POZ family ubiquitin-type ligase substrate adaptor Btb1)
- btb2 (BTB/POZ family ubiquitin-type ligase substrate adaptor Btb2)
- btb3 (ubiquitin ligase Btb3)
- cdt2 (WD repeat protein Cdt2)
- cyp8 (cyclophilin family peptidyl-prolyl cis-trans isomerase Cyp8)
- dbl4 (ubiquitin-protein ligase)
- ddb1 (protein Ddb1)
- doa10 (ubiquitin ligase Doa10)
- dsc1 (ubiquitin-protein ligase E3)
- dsc2 (Dsc E3 ligase complex subunit Dsc2)
- dsc4 (DSC E3 ubiquitin ligase complex subunit Dsc4)
- fbh1 (DNA helicase I, ubiquitin ligase F-box adaptor Fbh1)
- gid2 (ubiquitin-protein ligase E3)
- gid9 (ubiquitin ligase complex subunit)
- hrd1 (synviolin family ubiquitin-protein ligase Hrd1)
- itt1 (ubiquitin-protein ligase E3)
- mms2 (ubiquitin-conjugating enzyme Mms2)
- mpe1 (RBBP6 family ubiquitin-protein ligase E3)
- mug30 (ubiquitin-protein ligase E3)
- pas4 (peroxin pas4)
- pex12 (ubiquitin-protein ligase E3)
- pof13 (F-box protein Pof13)
- pof15 (F-box protein)
- prp19 (E3 ubiquitin-protein ligase PRP19)
- ptr1 (E3 ubiquitin-protein ligase)
- pub1 (HECT-type ubiquitin-protein ligase E3 Pub1)
- pub2 (HECT-type ubiquitin-protein ligase E3 Pub2)
- pub3 (HECT-type ubiquitin-protein ligase Pub3)
- rad8 (ATP-dependent chromatin remodeller/ubiquitin-protein ligase E3 Rad8)
- rfp1 (SUMO-targeted ubiquitin-protein ligase subunit Rfp1)
- rfp2 (SUMO-targeted ubiquitin-protein ligase subunit Rfp2)
- rhp18 (postreplication repair E3 ubiquitin-protein ligase)
- rhp6 (ubiquitin-conjugating enzyme E2 2)
- rkr1 (ubiquitin-protein ligase E3)
- slx8 (SUMO-targeted ubiquitin-protein ligase E3 Slx8)
- ubc1 (ubiquitin conjugating enzyme Ubc1)
- ubc11 (ubiquitin-conjugating enzyme E2-C Ubc11)
- ubc13 (ubiquitin-conjugating enzyme Ubc13)
- ubc14 (ubiquitin conjugating enzyme Ubc14)
- ubc15 (ubiquitin-conjugating enzyme Ubc15)
- ubc16 (ubiquitin conjugating enzyme Ubc16)
- ubc4 (ubiquitin-conjugating enzyme Ubc4)
- ubc6 (ubiquitin conjugating enzyme Ubc6)
- ubc7 (ubiquitin-conjugating enzyme Ubc7)
- ubc8 (ubiquitin conjugating enzyme Ubc8)
- ufd2 (ubiquitin-protein ligase E4)

Genes annotated directly: involved in, IBA; IEA (11):
pib1, cul3, ubr1, dsc3, ubi2, hel2, ubi1, uba1, rbx1, cul1, cul4

Genes annotated directly: involved in, IBA (13):
SPOM_SPCC1739.01, SPOM_SPAC2F3.16, cps3, nuc2, apc11, ubi4, SPOM_SPAC16E8.13, knd1, ubr11, cut9, ubi3, ubi5, cut23

Shown not to apply (1):
- ned8 (ubiquitin-like protein modifier for cullin Ned8): involved in, IBA

Further genes annotated to more specific terms (10):
ckn1, SPOM_SPBC32F12.07C, irc20, ipa1, apc2, cut4, cut20, apc5, hul5, SPOM_SPAC12B10.01C
